# calcium-activated cation channel activity

Organism: Dictyostelium discoideum
Source: Gene Ontology annotations
Aspect: molecular function
Evidence codes: IBA biological aspect of ancestor; IEA electronic annotation

Enables the transmembrane transfer of an inorganic cation by a channel that opens when a calcium cation has been bound by the channel complex or one of its constituent parts.

Genes annotated directly: enables, IEA; IBA (4):
DDB_G0272220, DDB_G0282971, DDB_G0292478, orfR1062

Further genes annotated to more specific terms (2):
kcnma1, DDB_G0269864

Identifier: GO:0005227
Synonyms: calcium activated cation channel activity
Parent terms: is a monoatomic ion-gated channel activity; is a ligand-gated monoatomic cation channel activity
Child terms with annotated genes: calcium-activated potassium channel activity (2)
